# Prkra (protein kinase, interferon inducible double stranded RNA dependent activator)

Organism: Mus musculus
Source: TFLink, small-scale evidence

Targets (1):
- Otx2 (orthodenticle homeobox 2): inferred by curator [TRRUST]; PMID 22090505, 29087512
